Transcription factor: ZNF699 (zinc finger protein 699)
Species: Homo sapiens
Database: ChEA3 tissue library, retina
Content: genes co-expressed with the factor in samples of this tissue

Co-expressed genes (300):
SLX4IP, TAF1, ZFP30, ZNF573, ZNF790, ESCO1, ZNF160, ZNF841, ZNF81, MORC3, ATP7A, FAM217B, ZNF543, ZNF136, ZNF569, BRWD3, CTC-471F3.5, ZNF461, XIAP, HAPSTR1, ZNF846, RLIM, GK, ZNF567, STAG2,
TRAPPC8, TMEM170A, ZNF256, RBBP5, FAM199X, ZNF329, SEC22C, SPAG9, ZNF14, ZNF700, DPP8, AFF4, ZBTB24, ZNF778, RICTOR, TAOK1, ITCH, KLHL27, ZNF780B, ZNF570, ZNF236, MINDY2, ZNF227, TLK2, NUFIP2,
DIP2A, GOSR1, THOC2, ZNF587, ZDBF2, ZNF555, CHM, CHD2, ZNF417, ZNF491, RPS6KA6, ZNF235, TUBD1, CCDC134, ZNF792, RELCH, INTS2, LRRC37B, ZNF24, ARL2-SNX15, ZC3H12B, TASP1, SLC38A1, NUDT21, ZNF799,
POLI, SOCS7, NLK, STAM2, ZNF791, SMYD4, DCUN1D3, ZNF221, PRKD3, EMC1, MED6, CRKL, CTD-2331H12.8, PIKFYVE, BRWD1, NRIP1, ZNF607, PDXDC2P, VEZT, ZNF709, TMF1, LL22NC03-80A10.6, SENP2, ZNF260, SUZ12P1,
AZIN1, CSNK1G1, ZNF808, ZFP14, RGPD1, CDK5RAP1, ZNF566, TSLIG2, USP10, AC074141.3, ZNF625, ZNF770, USP9X, TRAPPC10, RTTN, ATRX, MFSD11, PPP3R1, RBM39, JMY, SMU1, GPBP1L1, ZNF264, BACH1, ZNF624,
ZNF749, TARS3, AC084219.2, METTL16, AKAP10, UBR1, KPNA1, SERINC1, GCNT1P1, MIS12, ZNF45, ZNF253, SEC62, ZFP1, GAPVD1, TTC19, INTS6L, RGPD6, ZNF234, BBS2, ZNF816, LRRC37A16P, RHOT1, ZNF805, ZFX,
SYNRG, ZCCHC7, EXOSC6, PIP5K1A, ZNF418, PPIG, SLC37A3, ARHGAP12, PTK2, TXLNG, TANGO6, RMC1, HSDL1, ZNF283, ZNF507, RP11-255H23.2, PDC, TLK1, MKLN1, AP1G1, ADAT1, LMBR1, ZFR, RIOK3, BTBD8,
EID2B, ZNF75D, AC000041.8, RAB39B, SUZ12, CEP44, GRK3, SEMA4B, BCLAF3, C21orf91, CCP110, APPL1, ARK2N, ZBTB6, DYRK1A, RALGAPB, WNK3, TMED8, MED13, TMX4, HSPA13, STXBP3, GAN, UBE2W, KIF2A,
ZNF271P, GTF2H2B, LRP4, RGL4, RP11-724O16.1, CTD-2245F17.3, DDX3X, ZNF529, USP32, CBFA2T2, BIVM-ERCC5, LTN1, HYCC2, ZNF880, HACE1, ZNF230, ZNF180, ZMYM6, DDX52, NF1, PANK2, LONP2, TTC3, ATP2B1, CTD-3138B18.4,
MTF1, EFCAB13, HMGXB4, ZNF525, RNF138, PIAS1, FAM20B, CTD-2331H12.5, AHCYL1, UVRAG, RAB3GAP1, PIAS2, ZNF30, ABCA10, GDPD1, ABCA5, ARIH2, CAPN7, ZNF702P, GON4L, POLK, ZNF565, CLPX, RNMT, ZBTB11,
ZNF845, CTC-412M14.5, PEX1, ELAPOR2, DNAJB14, DZIP3, MTFR1, ZBTB43, RAB3GAP2, MIB1, GGNBP2, NFKBIZ, ATF7IP2, CASP8AP2, CYP26B1, TTC33, CRLF3, ZNF280C, ZNF737, UFL1, CHD6, BLTP3B, CLHC1, PARD6B, USP45,
TOPORS, DHTKD1, ZNF77, CH17-258A22.4, CDK12, ZBTB46, CDC42BPA, LIG4, RBSN, RP11-632K20.7, PRKAR2A, DMXL2, KLHL15, SMG1P2, CNEP1R1, CLCN3, RP11-350D17.3, ZNF83, ELP2, SYNJ2BP, FSTL5, ZNF443, TTLL7, MCM8, TBC1D24
